Phenotype: coelomocyte development variant
Species: Caenorhabditis elegans
Database: WormBase phenotype annotations
Description: Variations in the progression of a free-floating spherical cell lying in the pseudocoelomic cavity of animals that can endocytose many compounds, possibly for immune surveillance, over time from an initial condition to a later condition compared to control animals.
Identifier: WBPhenotype:0000852
Parent terms: is a coelomic system development variant

Genes whose perturbation gives this phenotype (5):
- ceh-34 (Homeobox protein ceh-34): (allele) WBPaper00036106; (RNAi) WBPaper00033137
- ceh-51 (Homeobox protein ceh-51): (allele) WBPaper00034727
- egl-20 (Protein Wnt): (allele) WBPaper00002582
- emb-4 (AAA_12 domain-containing protein;DNA2/NAM7 helicase-like C-terminal domain-containing protein;Intron-binding protein aquarius): (allele) WBPaper00034727
- let-381 (Forkhead box protein F): (allele) WBPaper00036106
